Organism: Mus musculus
Source: Gene Ontology annotations
Aspect: biological process
Evidence codes: IEA electronic annotation; IMP mutant phenotype; ISO sequence orthology; ISS sequence or structural similarity

Genes annotated directly (3):
- Ascl1 (achaete-scute family bHLH transcription factor 1): involved in, IMP PMID:16020526
- Dll4 (delta like canonical Notch ligand 4): involved in, ISS; IEA; ISO
- Foxn4 (forkhead box N4): involved in, IMP PMID:16020526; IMP PMID:17728344

Further genes annotated to more specific terms (6):
- Lhx3 (LIM homeobox protein 3)
- Nkx2-2 (NK2 homeobox 2)
- Sox1 (SRY (sex determining region Y)-box 1)
- Shh (sonic hedgehog signaling molecule)
- Dbx1 (developing brain homeobox 1)
- Dmrt3 (doublesex and mab-3 related transcription factor 3)

GO term: ventral spinal cord interneuron fate commitment
The process in which the developmental fate of a cell becomes restricted such that it will develop into a ventral spinal cord interneuron. Ventral spinal cord interneurons are cells located in the ventral portion of the spinal cord that transmit signals between sensory and motor neurons and are required for reflexive responses.
Identifier: GO:0060579
Parent terms: is a neuron fate commitment; is a cell fate commitment involved in pattern specification; part of spinal cord dorsal/ventral patterning; part of ventral spinal cord interneuron differentiation
Child terms with annotated genes: ventral spinal cord interneuron specification (5); ventral spinal cord interneuron fate determination (1)
